Organism: Mus musculus
Source: Gene Ontology annotations
Aspect: biological process
Evidence codes: IDA direct assay; IEA electronic annotation; IMP mutant phenotype; ISO sequence orthology; ISS sequence or structural similarity

Genes annotated directly (30):
- Cdk6 (cyclin dependent kinase 6): acts upstream of or within, IMP PMID:21508411
- Mir126a (microRNA 126a): acts upstream of or within, IDA (occurs in bone marrow) PMID:20660734
- Mir130a (microRNA 130a): acts upstream of or within, IDA (occurs in bone marrow) PMID:20660734
- Mir181c (microRNA 181c): acts upstream of or within, IDA (occurs in bone marrow) PMID:20660734
- Sfrp1 (secreted frizzled-related protein 1): involved in, IEA; ISO
- Ercc2 (excision repair cross-complementing rodent repair deficiency, complementation group 2): acts upstream of or within, IMP (occurs in bone marrow; results in acquisition of features of hematopoietic stem cell) PMID:17554309
- Mllt3 (myeloid/lymphoid or mixed-lineage leukemia; translocated to, 3): involved in, ISS; IEA; ISO
- Srf (serum response factor): acts upstream of or within, IMP (occurs in bone marrow; results in acquisition of features of hematopoietic stem cell) PMID:20709909; IMP (occurs in bone marrow; results in acquisition of features of hematopoietic multipotent progenitor cell) PMID:20709909
- Ufl1 (UFM1 specific ligase 1): involved in, IMP PMID:25952549
- Mir193b (microRNA 193b): acts upstream of or within, IDA (occurs in bone marrow) PMID:20660734
- Hoxb4 (homeobox B4): involved in, IEA; ISO
- Meox1 (mesenchyme homeobox 1): involved in, ISS
- Batf (basic leucine zipper transcription factor, ATF-like): involved in, IMP PMID:22385964
- Abcg2 (ATP binding cassette subfamily G member 2 (Junior blood group)): acts upstream of or within, IMP PMID:12851395
- Mir155 (microRNA 155): acts upstream of or within, IDA (occurs in bone marrow) PMID:20660734
- Sp7 (Sp7 transcription factor 7): involved in, ISO
- Mir125b-1 (microRNA 125b-1): acts upstream of or within, IDA (occurs in bone marrow) PMID:20660734
- Xrcc5 (X-ray repair complementing 5): acts upstream of or within, IMP (occurs in bone marrow; results in acquisition of features of hematopoietic stem cell) PMID:17554309
- Mir99a (microRNA 99a): acts upstream of or within, IDA (occurs in bone marrow) PMID:20660734
- Lmbr1l (limb region 1 like): involved in, IMP PMID:31073040
- Chd2 (chromodomain helicase DNA binding protein 2): acts upstream of or within, IMP (occurs in liver) PMID:19137022
- Terc (telomerase RNA component): acts upstream of or within, IMP (occurs in bone marrow; results in acquisition of features of hematopoietic stem cell) PMID:17554309
- Fancb (Fanconi anemia, complementation group B): acts upstream of or within, IMP PMID:26658157
- Mir542 (microRNA 542): acts upstream of or within, IDA (occurs in bone marrow) PMID:20660734
- Ext1 (exostosin glycosyltransferase 1): acts upstream of or within, IMP PMID:21148566
- Fbxo21 (F-box protein 21): acts upstream of or within, IMP PMID:35987460
- Tal1 (T cell acute lymphocytic leukemia 1): acts upstream of or within, IMP (results in acquisition of features of short term hematopoietic stem cell) PMID:14726374; IMP (occurs in liver; results in acquisition of features of hematopoietic stem cell) PMID:15677556
- Mir125b-2 (microRNA 125b-2): acts upstream of or within, IDA (occurs in bone marrow) PMID:20660734
- Mirlet7e (microRNA let7e): acts upstream of or within, IDA (occurs in bone marrow) PMID:20660734
- Trp53 (transformation related protein 53): involved in, IEA; ISO

GO term: hematopoietic stem cell differentiation
The process in which a relatively unspecialized cell acquires specialized features of a hematopoietic stem cell. A stem cell is a cell that retains the ability to divide and proliferate throughout life to provide progenitor cells that can differentiate into specialized cells.
Identifier: GO:0060218
Synonyms: haematopoietic stem cell differentiation; haemopoietic stem cell differentiation; hemopoietic stem cell differentiation
Parent terms: is a hematopoietic progenitor cell differentiation; is a stem cell differentiation
